Gene list: Endothelins
Species: Homo sapiens
Database: Harmonizome dataset PID Pathways
Link: http://public.ndexbio.org/#/network/dfb9dc47-6191-11e5-8ac5-06603eb7f303
Set type: pathway
Association: protein-pathway associations from curated pathways
Measurement: association by literature curation

Genes (62):
MAPK14 SLC9A3 ADCY9 BCAR1 MAP2K2 PRKCQ MAPK8 EDNRB RAF1 GNAO1 CRK GNA11 FOS GNAQ PLCB1 PLCB2 MAP2K1 GNA15 ADCY8 GNAZ ADCY5 PLA2G4A ADCY7 ADCY3 PRKCE
MAPK1 PTK2B RHOA GNAL EDN3 JUN PRKCD SLC9A1 GNAI1 MMP1 PRKCH EDN2 HRAS ADCY4 GNA12 RAC1 PRKCA CDC42 GNAI3 ADCY1 TRPC6 MAPK3 EDN1 PRKCG CYSLTR1
COL3A1 ADCY6 EDNRA GNAI2 SRC AKT1 CYSLTR2 GNA14 PLCB3 COL1A2 JAK2 ADCY2
